mitochondria-nucleus signaling pathway (GO:0031930)
Mus musculus, miEAA, GO Annotations indirect mature

microRNAs (3):
- mmu-miR-1952
- mmu-miR-362-5p
- mmu-miR-677-5p
